# MP_DARK_LIVER

Organism: Mus musculus
Source: MSigDB 2026.2.Mm, Mammalian Phenotype Ontology

liver has a darker color than normal

Members (9):
- Agl (amylo-1,6-glucosidase, 4-alpha-glucanotransferase)
- Acan (aggrecan)
- G0s2 (G0/G1 switch gene 2)
- Slc48a1 (solute carrier family 48 (heme transporter), member 1)
- Plaat1 (phospholipase A and acyltransferase 1)
- Spta1 (spectrin alpha, erythrocytic 1)
- Myh10 (myosin, heavy polypeptide 10, non-muscle)
- Spi1 (Spi-1 proto-oncogene)
- Slc40a1 (solute carrier family 40 (iron-regulated transporter), member 1)

Exact source: MP:0014605
